CCR5 chemokine receptor binding
Xenopus tropicalis, Gene Ontology annotations

Binding to a CCR5 chemokine receptor.

Identifier: GO:0031730
Parent terms: is a CCR chemokine receptor binding
Aspect: molecular function
Evidence codes: IBA biological aspect of ancestor

Genes annotated directly (1):
- nes (nestin): enables, IBA
